GO term: 1,4-alpha-oligoglucan phosphorylase activity
Species: Candida parapsilosis CDC317
Database: Gene Ontology annotations
Description: Catalysis of the reaction: 1,4-alpha-D-glucosyl(n) + phosphate = 1,4-alpha-D-glucosyl(n-1) + alpha-D-glucose 1-phosphate.
Identifier: GO:0004645
Parent terms: is a hexosyltransferase activity
Aspect: molecular function
Evidence codes: IEA electronic annotation

Genes annotated directly (1):
- GPH1 (glycogen phosphorylase): enables, IEA
